Organism: Mus musculus
Source: miEAA, GO Annotations indirect mature

microRNAs (1):
mmu-miR-181a-5p

microRNA set: positive regulation of protein folding (GO:1903334)
